Organism: Homo sapiens
Source: Harmonizome dataset DISEASES Text-mining Gene-Disease Association Evidence Scores
Set type: disease
Association: gene-disease associations from automated text-mining of biomedical literature
Measurement: association by text-mining

Genes (14):
KRT7 ASXL1 PROM1 EZH2 ABCC3 F2 AFP ABCG2 KRT20 MUC1 ABCB1 NCAM1 CD44 CDKN2A

Set: cholangiolocellular carcinoma
